acid phosphatase activity
Caenorhabditis elegans, Gene Ontology annotations

Catalysis of the reaction: an orthophosphoric monoester + H2O = an alcohol + phosphate, with an acid pH optimum.

Identifier: GO:0003993
Parent terms: is a phosphatase activity
Aspect: molecular function
Evidence codes: IBA biological aspect of ancestor; IDA direct assay; IEA electronic annotation

Genes annotated directly (2):
- F02E9.7 (Tartrate-resistant acid phosphatase type 5): enables, IEA; IBA
- T07F12.1 (Steroid-phosphate phosphatase): enables, IDA PMID:17348005; IEA

Genes annotated directly: enables, IEA (21):
- acp-1 (Putative acid phosphatase 1)
- Y94H6A.7 (Low molecular weight phosphotyrosine protein phosphatase)
- pho-4 (intestinal acid PHOsphatase)
- F21A3.11 (Purple acid phosphatase)
- acp-4 (ACid Phosphatase family)
- pho-13 (intestinal acid PHOsphatase)
- pho-5 (Putative acid phosphatase 5)
- Y105C5B.15 (Purple acid phosphatase)
- pho-6 (Lysosomal acid phosphatase)
- pho-8 (intestinal acid PHOsphatase)
- pho-7 (Lysosomal acid phosphatase)
- papl-1 (Purple acid phosphatase)
- pho-1 (Intestinal acid phosphatase)
- pho-9 (intestinal acid PHOsphatase)
- Y105C5B.3 (Purple acid phosphatase)
- pho-10 (Putative acid phosphatase 10)
- ZK792.1 (Acid phosphatase-like protein 2)
- C08B6.14 (Purple acid phosphatase)
- pho-11 (Putative acid phosphatase 11)
- F26C11.1 (Putative acid phosphatase F26C11.1)
- H25K10.1 (Purple acid phosphatase)
